# l-alpha-amino acid transmembrane transport

Organism: Homo sapiens
Source: Harmonizome dataset GO Biological Process Annotations
Set type: biological process
Association: gene-biological process associations from curated gene annotations
Measurement: association by literature curation

The directed movement of L-alpha-amino acid across a membrane. (Gene Ontology, GO_1902475)

Genes (23):
SLC1A2, SLC25A15, SLC17A6, SLC43A2, SLC25A13, SLC25A22, SLC1A1, SLC7A3, SLC7A8, SLC25A12, SLC38A3, SLC17A7, SLC43A1, SLC1A3, SLC7A11, SLC15A4, SLC1A7, SLC17A8, SLC66A1, SLC7A2, SLC7A5, SLC38A7, SLC1A6

Link: http://amigo.geneontology.org/amigo/term/GO:1902475
